# regulation of transcription initiation by RNA polymerase II

Organism: Homo sapiens
Source: Harmonizome dataset GO Biological Process Annotations 2023
Set type: biological process
Association: gene-biological process associations from curated gene annotations
Measurement: association by literature curation

Any process that modulates the rate, frequency or extent of a process involved in starting transcription from an RNA polymerase II promoter. (Gene Ontology, GO_0060260)

Genes (58):
- ATF7IP (activating transcription factor 7 interacting protein)
- CDK4 (cyclin dependent kinase 4)
- DHX36 (DEAH-box helicase 36)
- GTF2A1 (general transcription factor IIA subunit 1)
- GTF2A2 (general transcription factor IIA subunit 2)
- HEY2 (hes related family bHLH transcription factor with YRPW motif 2)
- HNF1A (HNF1 homeobox A)
- HNF1B (HNF1 homeobox B)
- MDC1 (mediator of DNA damage checkpoint 1)
- MED1 (mediator complex subunit 1)
- MED10 (mediator complex subunit 10)
- MED11 (mediator complex subunit 11)
- MED12 (mediator complex subunit 12)
- MED13 (mediator complex subunit 13)
- MED14 (mediator complex subunit 14)
- MED15 (mediator complex subunit 15)
- MED16 (mediator complex subunit 16)
- MED17 (mediator complex subunit 17)
- MED18 (mediator complex subunit 18)
- MED19 (mediator complex subunit 19)
- MED20 (mediator complex subunit 20)
- MED21 (mediator complex subunit 21)
- MED22 (mediator complex subunit 22)
- MED23 (mediator complex subunit 23)
- MED26 (mediator complex subunit 26)
- MED27 (mediator complex subunit 27)
- MED28 (mediator complex subunit 28)
- MED29 (mediator complex subunit 29)
- MED30 (mediator complex subunit 30)
- MED31 (mediator complex subunit 31)
- MED4 (mediator complex subunit 4)
- MED6 (mediator complex subunit 6)
- MED7 (mediator complex subunit 7)
- MED8 (mediator complex subunit 8)
- MED9 (mediator complex subunit 9)
- NKX2-5 (NK2 homeobox 5)
- PAXIP1 (PAX interacting protein 1)
- PCID2 (PCI domain containing 2)
- PPM1D (protein phosphatase, Mg2+/Mn2+ dependent 1D)
- PWWP2A (PWWP domain containing 2A)
- SRF (serum response factor)
- TAF1 (TATA-box binding protein associated factor 1)
- TAF10 (TATA-box binding protein associated factor 10)
- TAF11 (TATA-box binding protein associated factor 11)
- TAF12 (TATA-box binding protein associated factor 12)
- TAF13 (TATA-box binding protein associated factor 13)
- TAF2 (TATA-box binding protein associated factor 2)
- TAF3 (TATA-box binding protein associated factor 3)
- TAF4 (TATA-box binding protein associated factor 4)
- TAF4B (TATA-box binding protein associated factor 4b)
- TAF5 (TATA-box binding protein associated factor 5)
- TAF6 (TATA-box binding protein associated factor 6)
- TAF7 (TATA-box binding protein associated factor 7)
- TAF8 (TATA-box binding protein associated factor 8)
- TAF9 (TATA-box binding protein associated factor 9)
- TBP (TATA-box binding protein)
- ZNF451 (zinc finger protein 451)
- ZNHIT1 (zinc finger HIT-type containing 1)

Link: http://amigo.geneontology.org/amigo/term/GO_0060260
